# ZSCAN1 (zinc finger and SCAN domain containing 1)

Organism: Homo sapiens
Source: ChEA3 tissue library, circulatory
Content: genes co-expressed with the factor in samples of this tissue

Co-expressed genes (300):
ZSCAN18, LOC102723475, PLPP7, TOM1L2, ENTREP2, ZNF135, EPDR1, RP11-529A4.4, KRTAP2-1, STXBP1, LHFPL1, PCDHGA2, ZNF560, ZNF415, BCL2L2, SERPINI1, AC009237.17, AC009238.7, SCARF2, CCDC9B, ANXA11, PCDHGC5, ZG16B, RTL8C, CD81,
PCDHGA7, CDH6, SNCB, TMT1B, OAZ2, RTL8B, UBQLN2, OGDH, SELENOT, MMP1, CAMK2N1, EHD3, AC007389.1, AC009237.16, CHPF, PPDPF, PRKACA, SDHC, STAC, GATA6, ATXN10, DLGAP1, IRS1, GPC1, LYPD8,
CYB5R1, UCHL1, VSTM2L, IVD, C11orf24, PRAF2, MMP14, ADIRF, PACS1, SGCA, TSLIG3A, CYB5R3, ARPP21, PCDHGA4, UNC13A, MYL9, PCDHA12, OR7E12P, MAP4, GABRB1, KRTAP2-2, FGF5, BRSK1, CCDC92, OR7E104P,
PPARD, RPL29P19, CDH10, INA, ADAMTSL5, GIP, MPRIP, NFASC, PIK3R2, NAP1L3, LMO7DN, SIGLEC6, SLC20A2, SSTR1, OCIAD1, FAM120B, STBD1, DSP, RGS4, PITX3, ARRDC4, PREPL, ZNF37CP, SLC41A1, CAPN5,
FMN2, ASPHD1, CPA4, SSH1, MSRB2, CAP2, LMO7, UBE2U, TFG, RXFP3, PCOLCE2, GIMD1, MFGE8, GDI1, PAPSS2, RP11-690C23.3, PRDM16, ADCY6, SPEG, HNRNPDLP4, PPP1R12BP1, BET1L, CCK, KLHL38, MAP2K3,
PLPPR2, RBMY1A1, DUX4L51, RP11-266L9.6, TMEM8B, FAM20C, FXYD6, STC2, SIDT2, RAB5B, SPRYD3, TAF10, CRYBA2, MRAS, TSKU, AC004057.1, SPRR2E, DUSP8P1, NT5C1B, NXF3, GALNT5, TMEM127, TCEA3, ARHGEF10L, HAPLN1,
CIMAP3, CSMD2, ACTN4P2, GYS1, CNIH3, SAMD4B, KCTD4, PRR15, NFIX, PCDHGB2, TMEM256-PLSCR3, LRRC41, EIF4A1P7, ZPLD1, LARP6, PINK1, B3GALNT1, HEBP1, TMEM178B, TENT5D, ASB1, CCND1, NLRP10, RPL23AP49, ZNF728,
DPRX, S1PR3, RAB3A, TMEM214, RP11-392L5.2, RP11-1134I14.4, KY, PGRMC2, ADAMTS12, ADAMTS14, NCDN, MPP2, RIN1, AGPAT1, C11orf87, TNS1, FBXO9, SMPD1, TMEM200A, ZNF703, MDGA1, ADAMTS1, AP2A1, MEGF6, GYPE,
G6PD, IGFBP3, SLC25A6P5, CCDC140, ASB2, SORBS3, VXN, DCBLD2, HM13, PI3, PCDHGC3, RPL23AP88, SEZ6L2, GPAA1, BACE1, BAG3, OR51B4, PNPLA2, ZNF883, ADAM21, OR7E19P, CAST, RARG, PCDHGB5, CCL25,
RP11-432M8.8, HCG4, TIMP3, SERTAD2, HAND2, RP11-822E23.6, FAM180A, LRP12, TOM1, SEMA5A, QDPR, EXTL1, SPANXN1, BAMBI, C10orf90, VAMP2, IDS, FAM3C, FKBP10, SH3BGRL3, LOX, LTBR, MORN4, FAM86GP, APOA1,
EPHX1, ATP6V1E1, WFIKKN2, ATOH8, TPM1, AL513122.2, NAGK, DRP2, PCDH10, FHL2, PLCB4, CTSLP1, RP11-478C6.6, PABPC4, AC087762.1, FOXL1, HIBADH, GPER1, FHIP2B, RAB7B, SLC17A5, RP11-359E7.3, CXXC5, GAS6, SLC25A4,
RPL28, SUSD4, CKAP4, C2CD2L, KRTAP4-9, RCN3, MAGED1, CLIP3, TPCN1, NHERF2, RIT2, PIANP, NFIC, HACD1, SH3RF1, SPRR2D, PTPRR, RTN3P1, FOXC2, GUSBP5, KMT5AP1, FGFR1, FOXD1, ZBTB47, REEP2
